NEK6 (NIMA related kinase 6)
Homo sapiens, KEA3, The Kinase Library library

Content: substrates predicted from peptide-array kinase motifs

Predicted substrates (790):
FBXO28, JAG2, MAML1, GSTCD, TRMO, LYL1, H4C2, MED1, ADD3, GRB2, RAP1B, PDXDC1, GAREM1, CDH1, HINT1, RGPD3, RMI2, PRLR, TRIM29, DYRK2, VGLL4, STX4, NEK2, SLC17A5, TIMM13,
TRAFD1, BCCIP, OGG1, KIF2C, ACAP1, H4C9, SLC26A8, KMT2C, FTSJ3, BOD1L1, TJP1, TNIK, GOLGB1, CYLD, PDHA2, CDC16, H4C4, SLU7, JAK1, TMEM263, CKMT1B, MAP7, GOLGA3, EIF5B, PCNT,
KCTD12, PRUNE2, KIDINS220, PPHLN1, KCNQ5, IFT38, EPB41L1, RUVBL1, POLR2E, RPL26, IQSEC1, LRCH2, SERBP1, SRCAP, DLG5, SUDS3, CBL, KCMF1, TAF6L, THUMPD3, GSK3A, KAT14, TMF1, ZRSR2, PPP3R1,
RSF1, KMT2D, SIRT1, AHNAK, EIF4B, CPSF7, SLC30A6, RIF1, JADE3, NRAS, GRIN1, HDAC4, DCAF15, TCOF1, CDK13, LZTS2, LASP1, TRAF4, ZBTB7A, LRRFIP1, MADD, ERCC6L, SPEN, HBS1L, PLEC,
FRYL, DNTTIP2, TLK2, LIMA1, CTNNA1, HSPBP1, TJP3, SLC12A4, PEX19, IRX4, SRRM1, WWC1, TGM1, CENPF, GTF3C2, H4C14, EPHA2, NKTR, INTS3, DSTYK, HRAS, POU2F3, HHEX, SLC25A12, C2CD2,
IRF6, PARP1, SUN2, TRAPPC14, ESF1, ARID1A, TBC1D23, VPS13C, CHD2, CTTN, BUD13, LUZP1, H4C3, CAMSAP1, CEP170, SOS1, RBM15B, SEPHS1, BMS1, DNAJB12, VPS18, TOP1, SERPINH1, PKMYT1, DDX46,
INSIG2, ZNF185, EP400, SYNM, PHC3, LRCH1, PHAX, CCDC88A, APOL2, ZNF654, CKMT1A, RBBP8, DCLRE1A, NINJ1, LIMCH1, FOXO3, MTDH, RBM19, CAST, STXBP5L, CTNNBL1, MKNK2, SDE2, PNPO, ZDHHC5,
RGPD4, BRI3BP, CHD7, VAV2, PLIN2, CYBB, H2AC15, PPIP5K2, KIF21A, CARD11, MINK1, GPR68, RESF1, EPS8, EIF5AL1, YJU2, JAM3, ARFGEF2, IRF4, NUCKS1, FMN1, SDCCAG8, PLA2G4A, SLC7A14, SART1,
DVL3, H2AC17, SYTL4, SP100, PIK3C2A, RANBP1, KMT2A, MAGED2, TSC1, ATAD2, NCAPD2, H2AC13, PTPN12, SAFB, MYOD1, PEX1, JADE1, GNL1, RAPH1, RETREG3, NCAPH2, AMPD2, KCNQ1, UIMC1, CELF1,
PRKCD, DIAPH1, LUC7L2, DCK, APBB2, ATXN2L, H4C15, POC1B-GALNT4, SHCBP1, ANKRD2, STRA6, TAX1BP1, PPP2R1A, CABIN1, PDCD11, TTC7B, ZNF513, NUDT5, PLEKHH1, CLDN15, TMEM26, PHF14, FOXN2, SCAF11, SENP1,
PDLIM7, RTKN, MED14, PGRMC1, OCIAD1, RAB27B, WAPL, LCOR, VPS8, STRIP2, KIAA1143, SPATS2L, PLEKHG1, ZBTB37, LIG1, TUBA1C, VPS72, RPS6KB1, SLTM, KAT7, C2CD5, RCSD1, KIF20A, ILF3, VDAC1,
LMNA, SLC3A2, PHF6, SNX33, POC1B, GIGYF1, EXOSC1, SNUPN, TUBA1B, INCENP, NDRG1, HSP90AA1, ABL1, H4C13, KIF11, ZMYM4, ABHD11, RBBP5, CNR1, TRIP12, RHPN2, EPN1, ROCK1, SRSF2, GTF3C5,
GULP1, ADRA2A, PRKAR1B, TTN, PHLDB2, NEDD1, TARDBP, CLK3, KCTD8, DDX50, CDC20, HDGF, NAB2, CAMLG, HSPA9, FN1, CLGN, NEBL, DNMT3A, TRIM24, ULK1, PPP4R3B, PNP, PPP1R18, ATXN7,
RAD18, BAD, FLNB, PARD3B, DLGAP4, P4HB, USP28, TRMT10A, ZMYND8, PGR, IQCE, NELFE, HSP90AB1, RPAP2, MPZ, SRP72, SOX13, SETD2, FOXJ3, WBP11, NOS3, HAUS6, PPM1G, PRP4K, MYO9B,
ZNF608, PPP1R35, OFD1, RBM10, GTF2E2, PRKCA, H4C12, TLR6, HNRNPM, TIPRL, KRI1, SORBS3, FRMD8, SLC12A7, H4C11, PHF12, HAUS8, MAPK14, RAI14, ZC3H13, AKAP6, NDE1, HNRNPUL1, XRCC6, IGFBP3,
SESN2, GNL2, PRR14, NAMPT, RBM33, LSG1, PASK, AGGF1, SASH3, AFF4, HMG20A, ATF7-NPFF, ABCC9, RBM8A, UFL1, USP48, NEMF, DYNC1H1, AKAP8, CDK7, H4C8, AMOTL2, POLH, AIP, INSR,
SPCS2, DDX1, LMTK2, GORAB, SLC26A2, BABAM1, ARHGAP45, YTHDF1, RGPD8, PRR5, EIF3D, WNK1, BLM, DOCK5, PLK1, MAP1A, ATF4, HDGFL2, TUBA3C, TJP2, LEMD3, ARHGEF2, ZSCAN5A, POU2F2, REEP2,
KHSRP, MED7, TICRR, EFCAB14, ATAD2B, CEP164, ZNF114, SUGP2, GYPC, SYDE1, MCM7, RIN1, SUPT5H, EPB41, ING1, JMJD1C, PPP1R12A, AGO2, PRRC2B, DENND4C, BRCA2, INPPL1, MCF2L, FUBP1, SPN,
LZTS1, TUBA3D, KLF10, KNOP1, TCF20, CALCOCO1, TAOK3, HERC1, UTP15, BEND3, SMARCAD1, USP47, CLOCK, KRAS, MB, WDHD1, SFPQ, TOP2A, CBX8, ZNF668, ZBTB10, PXN, PLXNB2, CUX1, PIKFYVE,
PPP6R3, AP1M1, LRRFIP2, SPAG5, CD6, CASP2, SYNRG, ZNF697, FHIP1B, PAGE1, DAXX, RYR1, GTF3C1, TNFRSF4, CECR2, XRCC1, PDHA1, MARK2, TPX2, POU2F1, AFTPH, GSE1, ETS2, RGPD5, TGFBR2,
RNF41, SHROOM1, ARHGAP5, SLC49A4, FOXJ2, NUFIP1, SPP1, H2AC16, CEP128, F2R, NOL12, SECISBP2L, TAF15, LMNB2, HOOK1, SGO1, TUBA3E, UTP25, PHB2, BNIP3, TNS1, TRAT1, HNRNPA2B1, COPS8, ASXL2,
DCAF6, NIN, AVEN, KIF1C, FAM241A, ACKR3, TP53BP1, TTF2, GIT1, FUS, BCLAF1, PKP4, PPP1R8, KIF5B, UBN1, PHF20, PARP2, ZRANB2, CENPC, POLR1G, NUMB, STT3B, MEN1, USP36, ZMYM3,
VDR, HNRNPA0, UFD1, ZEB1, PANK4, DOCK9, RGPD6, PLEKHF2, OGFR, HEXIM1, MTA1, CD300A, RAP1A, MYPN, UBQLN1, PPM1B, GP1BB, SOX4, TASOR2, FTO, MAP3K3, MDC1, LMBRD2, BAG3, TSHZ3,
ERRFI1, SLK, ARHGDIA, RANBP2, ZPR1, OLR1, WASHC2A, SMC3, PEG3, EHBP1, RPL26L1, RTTN, ARHGEF10L, DDX56, MLPH, TNRC18, NOC2L, GTF2F1, FAM219A, SMARCA5, ARHGDIB, SACK1H, EMD, STIM2, UTRN,
RCN2, SIPA1L1, ITGB4, ARMCX3, DOCK8, ZFP62, CIRBP, ASIC1, HSPA8, HSPA4, BRWD1, WASHC2C, STIP1, NFE2L2, TBC1D1, MYO18A, SRC, SLC38A2, GJA1, GOPC, PALM2AKAP2, SNIP1, HJURP, CASP8AP2, ZC3H14,
CDK16, BDP1, POLE, BBX, ODF2, HSP90B1, ZNF79, PITPNM1, CCNH, H2AC11, DST, RUVBL2, PTGES3, SQSTM1, HASPIN, ZBTB21, FAM117A, NFAT5, TRIP6, WDR24, MKI67, BRD7, WDR44, PTGDR2, PEAK1,
RSRC1, ROCK2, SMARCC2, GPBP1, TAF2, CENPK, MIS18BP1, TOPBP1, AIF1L, CELSR1, SPTAN1, PACSIN3, RBL2, FIP1L1, PHF10, PITX1, WEE1, GOLGA5, ANLN, GDI2, HNRNPLL, RAPGEF2, ZNF407, ADCY5, SF3B1,
PUM3, PRR15, TMEM115, CHAMP1, KDM3B, RAB5B, TWF2, H4C1, H4C5, ANXA1, BCL11A, FYN, SNX29, CDCA2, VRK2, KRT18, TUBA4A, USP42, GNA15, AHCTF1, PDCD5, ELL, CEBPZ, EPS15, PHIP,
ING5, PEAR1, TC2N, UGP2, INF2, CTPS2, ELFN1, EEPD1, CEP170B, NES, FRY, ADGRG6, MCPH1, ADSL, LDB1, SRRM2, PRAG1, P2RY14, TCP11L1, SCCPDH, LAT, H4C6, SLC18A2, GPRIN3, PPRC1,
TBC1D5, MSL1, HIRIP3, SURF6, PUM1, PIEZO1, SSTR2, MAST2, DCX, CEP192, TUBA1A, FOXN3, EIF5A, ENO3, SYTL2, MT2A, PARD3, SLC4A1, APBB1IP, TCIRG1, CENPH, ARFGAP2, JUNB, YIPF5, CIITA,
CLIC1, ESPL1, PRDM16, MCM2, NFIC, SATB2, MCRS1, SSRP1, AATF, SCYL1, PAM, SSB, EEA1, FKBP15, ERBIN, PALS1, DDR1, CHD6, TTI1, CARMIL1, TCP1, TKT, DTWD1, RAI1, CNOT12,
EEF2K, ARHGAP19, KMT2B, FXR2, UBE2O, PDLIM2, CRTC3, DNAJA3, TSHZ1, EML4, FAT1, ZC3HAV1, PKN1, ZSCAN5B, COPS3
